Organism: Saccharomyces cerevisiae S288C
Source: Gene Ontology annotations
Aspect: biological process
Evidence codes: IGI genetic interaction

Genes annotated directly (2):
- MSN2 (stress-responsive transcriptional activator MSN2): involved in, IGI with MSN4 PMID:10652100; IGI with MSN4 PMID:17914901; IGI with MSN4 PMID:8641288
- MSN4 (stress-responsive transcriptional activator MSN4): involved in, IGI with MSN2 PMID:10652100; IGI with MSN2 PMID:17914901; IGI with MSN2 PMID:8641288

GO term: cellular response to salt
Any process that results in a change in state or activity of a cell (in terms of movement, secretion, enzyme production, gene expression, etc.) as a result of a salt stimulus.
Identifier: GO:1902075
Parent terms: is a cellular response to chemical stimulus; is a response to salt
